Factor: HCFC1 (host cell factor C1) (part 2 of 4)
Species: Homo sapiens
Database: GTRD 20.06
Method: at least one ChIP-seq meta-cluster of the factor in the promoter, -1000 to +100 bp from the transcription start site

Bound genes, continued:
AHI1, ENSG00000125514, LBHD1, PIAS2, ZNF649, AL139424.1, PCNT, ENSG00000269054, ENSG00000238058, CCNK, TP53TG1, MYC, RPL35, RHNO1, GEMIN2, HARBI1, LIMS1, CYP1A1, FRG1BP, AC026191.1, FLII, ENSG00000253695, SMARCD2, POLE4, CCS,
ZBTB6, DNAI7, NPL, PAM16, TBL3, PAGR1, FKBP5, AC243571.2, AHSA1, CYTH1, SLF2, RNF20, SLC30A1, ENSG00000187172, VDAC1, DNAJC14, GRAMD1C, HDHD5, ARV1, MRFAP1, L3MBTL2, SLC35E3, TASOR2, CTPS1, TMEM109-DT,
BDNF-AS, MROH1, HSPA13, FBXL4, COG4, LINC01270, PMFBP1, IPO7, USP21, JADE1, SMAD4, SPIDR, PIP4K2B, CCDC138, ATF7IP2, CRB3, MTMR4, SLC7A5, FAM229B, SHLD2, ENSG00000235237, PDXDC1, CSTF2T, PPP1R12C, ADAMTS13,
ENSG00000203709, LTA4H, BATF2, CAMTA2, LINC00933, MRPL10, MZT1, OSBPL8, AL160313.1, TRPT1, BNIP2, POLRMT, DNAJB11, ENSG00000271380, GTF3A, AL356652.1, ZNF213-AS1, MGAT5B, HSD17B10, RAB28, TTC5, ENSG00000237352, IL6R, TEDC2, TTC3,
BCAR3, NELFE, HSBP1L1, BUD13, ENSG00000248503, PPM1A, BRAP, NUP107, ENSG00000246263, IRF2BP1, ETFA, PWWP3A, ZNHIT6, CHLSN, FAM114A2, BRWD3, ZFAND3-DT, LINC01258, TDG, TIPRL, SLC68A1, ALKBH8, ENSG00000144455, MDM4, MIX23,
NBR1, LATS2, ENTREP3, PBX2, DMTF1-AS1, DLG1-AS1, ADAM17, NT5M, ENSG00000230021, KPNA4, CEP162, C11orf65, AFP, ENSG00000283577, ANO8, TPM3P9, NOPCHAP1, ENSG00000270761, GPR108, ERLIN1, TGDS, IRF3, RNF115, TPTE2-AS1, SEC24B-AS1,
PCK2, RELL2, VCPIP1, PABIR1, ROBO3, CABIN1, KCNH4, RTKN, HMGN5, DPP9, MRPS30, PFDN5, ENSG00000271335, STK32C, SRSF2, PNPLA6, IL11RA, PFDN2, AC026691.1, FBXL9P, ADO, ENSG00000200084, RFT1, PARS2, MSMO1,
ENSG00000267144, HNRNPA3, ESR2, ITGB3BP, ALKBH2, WBP1, ABCG5, NALF1, ENSG00000176124, FBXL8, MGAT2, RAD18, ZNF507, STAM, KLC2, GFAP, CARD8, PCNX4, CRLF3, ZNF830, LINC01547, AC068724.1, RPAIN, AC026202.3, ENSG00000261423,
TMED7-TICAM2, AC083843.2, KATNA1, FEM1B, CCHCR1, PDIA6, AVEN, AC002470.1, ENSG00000253865, ORC2, ITFG2, LAPTM4B, ZNF225-AS1, MEX3A, HOMEZ, NPHP1, TRAPPC5, PDE4DIP, GLIPR1L2, SDHAP3, PEX12, TMX2-CTNND1, VPS33B-DT, GMDS-DT, ZNF215,
GALK1, ENSG00000270024, RNU1-1, DBIL5P, SMYD5, FHL3, C1orf122, AGFG2, TMEM143, STXBP2, CDC25A, PBRM1, MSANTD4, AC006483.2, RNVU1-28, SARS1, IGFLR1, PHF12, POLH, PLEKHG5, SDF2, IMP4, MPND, ZNRF3, ATPAF1,
USP38-DT, NIFK-AS1, ENSG00000255234, MARCHF8, ZNF16, HSPA8, TMED1, TAOK1, DNAH7, NDUFS6, PSIP1, TP53RK, TMEM161B, ARHGAP22, KIF15, CFAP58-DT, CPSF6, ENSG00000273596, ARRB2, ZNF689, ENSG00000245750, TTF1, EFCAB11, WDR75, NHP2,
RAB3IL1, TMEM38A, SLC25A32, VPS39, PURG, ANKFY1, SLC16A13, ENSG00000280440, BCS1L, KAT2B, SHOC2, SERINC3, WRN, PABPC4, C19orf44, ASAP2, CTNNB1, MTHFSD, NDUFS1, ENSG00000275674, AC090360.1, HPS1, SDHAP2, FAM117A, MICOS10-DT,
ENSG00000276784, ENSG00000283563, CHKB-DT, RPL23AP82, YEATS2, DAG1, SLC25A24, MYH10, B4GALT7, RPL27A, CDIN1, OSTC, CTTN, FASN, VPS26B, ATAD3A, MIR3153, APOB, ENSG00000273734, KHDC1, RNU2-63P, ZNF395, ENSG00000213888, ENSG00000236269, EDF1,
PACSIN3, ENSG00000279212, TARS2, SLC35H1, COA8, HECTD1, TXNIP, ARID3A, LINC01260, CDK12, PFKFB2, CENPL, GALT, ENSG00000237436, ADNP2, CBLL1-AS1, NUP188, CTR9, COMMD4, C3orf86P, DYRK3-AS1, GOLGA4, STX6, AC005342.1, ENSG00000235058,
CNDP2, MAPK7, METTL25B, XRCC6, SP8, ZNF160, DHX37, ZRSR2, RN7SL774P, SUMF2, TRIM45, CISD1, SLC12A2-DT, MAU2, ZNRD2, SACS, HES6, LYN, BLVRB, LMNB1, RNF32-DT, CAMTA1, TAFA2, PTEN, CNOT1,
TMEM94, KATNIP, CLU, AC009812.1, CDC42SE2, ENSG00000269388, PTPN4, CYP4V2, GBX1, ZNF335, ZNF709, ANKS6, THUMPD3-AS1, NEK10, XRN1, DNAJC27-AS1, SNHG32, CMPK1, RSAD2, CA11, TBXA2R, PPP1R3F, SALL4, ENSG00000227671, TOR1A,
ENSG00000198106, ATP6V1F, ENSG00000182912, OXCT1, KCTD14, RNF220, LOC105274304, SAP30, GLI4, AL357033.3, ENSG00000119812, NAGPA, RPRD1B, RAP2A, RPS6KA3, SNHG17, KCNC4-DT, WASHC2FP, TRMT11, RRP1B, SLC25A36, MOGS, ENSG00000111671, DPH6-DT, CNOT7,
CLASRP, RNA5SP283, RNU5A-1, DNAL4, AC135782.3, IL6ST-DT, PRR7, LINC01511, NT5C3A, HUS1, SLX4IP, GLUD1, KRIT1, KIAA1328, RFTN1, TRIP11, ENSG00000228903, AC083880.1, NSA2, CWC25, DSTYK, ENSG00000280277, APOLD1, GNAS, NAGPA-AS1,
H1-2, TCFL5, NAPA, GTSF1, LIAT1, CCDC15, H2AZ1, APH1A, SMPD4, BIRC6, PRKCE, RETREG2, STK33, OTULIN-DT, INSR, TADA1, RNASEH2A, PHACTR4, NOTCH1, SAFB, GPR157, NEDD4, WDR37, ZBTB18, CD2BP2,
EMX1, ARPC4-TTLL3, INKA2, CADM1, ANKRD24, TAPT1, CFAP119, FANCG, INTS14, ENSG00000188223, FANCA, PNISR, SNRNP40, AC013394.1, KYAT1, CLCN6, PSMG1, ENSG00000169093, LINC02259, LEMD3, ENSG00000279306, PSAP, KIFBP, WDR55, DPY19L4,
NAGK, HDAC7, ABI1, AL450468.2, MATCAP1, AC005696.1, ZNF547, ZNF669, GDAP1, HAUS4, ATP5F1B, ENSG00000272772, TINF2, LRRC37A5P, CORO7-PAM16, KRABD4, SSU72-AS1, STX5-DT, ENSG00000279579, GSTZ1, UPK2, GADD45A, PIGBOS1, TPRKB, ITFG2-AS1,
USP2, ENSG00000283549, RNPS1, AC004895.1, BMS1, SNAPIN, LYSMD1, GET1, SNRPD2, CLK1, CTCF, HYAL3, CAPN1, TRPC1, SNX30, RTCB, ALG8, MLF1-DT, DIDO1, ZBTB7B, PPP2R3C, LINC00523, RER1, TMED4, HDAC3,
SLC10A7, MLH1, WASL, ARHGAP11B-DT, UHRF2, TARS1, AC004771.4, UBAC1, NDUFAF1, CROT, RPL18, MTMR8, SLC26A6, USP38, RNVU1-26, ENSG00000260565, RPS14, PRRT3, ADPRHL1, CD70, DCTN3, VIRMA-DT, TRIP6, TAGAP-AS1, MROH8,
HGH1, OSCAR, SPAG16, PLD3, PKD1, ENSG00000245694, NBN, CFL2, TMC6, SMIM13, AC106028.5, RPL26L1, EED, SMC5, NDUFA11, CEP128, LINC03014, ZNF292, EIF2S2, CSAG1, SHKBP1, AC008764.6, KDM5C, LOC105376944, LINC01300,
TMX3, MRPS27, IFT38, MXD3, DROSHA, AC079610.1, KDELR1, ACAD11, ZFP28-DT, LZIC, PKMYT1, RNVU1-21, H2AC20, MED22, ORC3, CHAF1A, SBDS, NR1D2, BORCS5, INVS, MTLN, KIF1B, ZSCAN12, NPHP3-AS1, CHAMP1,
ENSG00000275386, ENSG00000225806, XXYLT1, ZNF324B, C20orf96, SLC39A4, PIAS1, SERINC1, RPL36A-HNRNPH2, FBXO36, DRG1, DENND5A, TTC39B, ENSG00000269859, H3C10, AL513211.1, PHLPP1, WDR90, KCTD17, NT5C2, STARD6, ZER1, ENSG00000283411, RPL22L1, LMAN2,
PET117, KLLN, RTN4R, LINC01426, AP4S1, RNASEH2C, KIF3C, SPICE1, GALNT11, FOXJ1, DNAJC9, LAMTOR5, JKAMP, SPRY1, C2CD2L, YARS2, KDM4D, APTR, UBE4B, CELSR3, FTSJ3, OS9, DHDDS, SMARCA2, SRRT,
TSSK3, MOB3A, ECH1, SUV39H1, FBXO31, SMCHD1, MZT2B, DHX9, AC026803.2, AC103808.3, METTL1, GZF1, RBKS, AC091564.2, ZNF343, KBTBD6, SERTAD3, CACFD1, AC133550.3, MRPL34, PDCD5, PSMB1, NQO2, SEPTIN9, DCUN1D2,
KHK, MMS19, TMCO1, OTUB1, IRAK4, FOXP4-AS1, PLXNB1, BABAM1, Z94721.1, ZNF35, THOC2, ZFP3, PPT1, ENSG00000272969, TAF5L, ATP11C, NIPSNAP2, CPSF2, NHLRC1, AC100793.2, ENSG00000256500, GDF11, KIF26A, ENSG00000280211, SIRT7,
ENSG00000116957, GLTP, SRPRA, SPPL3, ICA1, AC103724.3, KLC1, TCEA1, SRRM2, PPT2, LRRFIP2, RPL9, DUS3L, ATP6V1H, ATP6V0B, PIP4P1, KLHL21, CCDC148, GAB1, PSMA5, NIP7, ZNF567, PMEPA1, PISD, LINC01275,
NOTUM, ERMAP, CDADC1, AC242426.3, EIF3M, ATP6V1G2, UBE2L3, THOC6, ELAVL1, CTSD, SAXO6, PPME1, ARSK, CASC2, DENND1C, GIGYF2, MED9, CEP89, HBS1L, UBE2V1, MB, AP001160.3, SLC25A46, AURKC, ZNF598,
ODR4, DENND3, NDUFB3, MIR3678, KAZALD1, THBS3-AS1, RNF166, COPRS, FARP2, SLC29A2, SEMA6B, AC004908.2, HIRA, MIR3661, WDR6, NOAZFP, NDE1, ENSG00000253549, GNB1L, PYGO2, ASXL2, UBR7, CCND1, SOD1, PGAP3,
SREBF2, OTUD4, PPIP5K2, KLHL27, RLF, EEF2, LUZP1, ZNF391, Z99774.1, GTF3C4, ACAT2, PSMD9, MED16, RBBP7, GOLIM4, KDM5A, SKIC8, RCOR1, ZDHHC5, ENSG00000226435, FAM21EP, SEPTIN1, AC008735.2, ANAPC11, EHBP1,
MIR1538, DISP2, MRPL1, ENSG00000277324, THBS4, ATG10, ENSG00000280987, MICAL3, PNPO, ANKRD36, PPP1R8, ALKBH6, NPW, BBIP1, SELENOF, HILPDA-AS1, SAFB2, IRX5, POLR2E, GPR155, CEP104, EFHB, ARGLU1, DNAJB6, COIL,
FANCL, BKGD, ENSG00000269145, MBTPS2, FGFR1OP2, PPIL2, PLK3, COG2, SERINC5, ANKRD34A, UROD, AKAP10, LINC01168, RNA5SP528, TANK, ZNF512B, PPIB, GPS2, AC125494.1, ZNF664, ENSG00000258285, KLHL24, ZNF311, IDH3G, SMG6,
NINJ2-AS1, MRPL30, CRYZ, PMPCB, FUZ, ENSG00000269307, AKR1B1, PSMD10, INSIG2, PPIL3, RIF1, SAC3D1, SLC43A2, HYPK, NONO, SAP30L, RDH10-AS1, SYCP2, RTL8C, ZNF597, ST20, MRPL43, USP6NL, NCKIPSD, HMGB1,
ENSG00000255513, VAMP4, AC009309.1, ENSG00000184220, ZNF517, ALKBH7, IARS2, SNAP47, MRPS31, CFAP298-TCP10L, TRMT61A, TEN1-CDK3, SYNJ2BP-COX16, MIR4309, BCOR, DNAJC8, AKR1E2, TCF3, WDR35-DT, RPL8, PPT2-EGFL8, VWA8-AS1, FBXO43, RPS15A, COPB1,
CLUHP3, AGAP3, NUP37, SIN3A, TRPM7, KLF11, WARS1, EXOSC2, OSGIN1, LOC105372295, SLC35F5, WDR77, CYSRT1, ABHD12, CAPN10, NUDT16L1, ENSG00000236617, CCNT1, ENSG00000248121, FAM161B, CDC25B, CLIC1, TTC23, USP34-DT, ENSG00000280426,
CCT5, PECR, LINC03100, ENSG00000278013, CDC40, KRTAP5-14P, CSE1L, ENSG00000273537, ZNF527, ENSG00000279584, PFN1, SUCLG2, CHD4, LRWD1, AL731577.2, ARHGDIA, GDAP2, ADAM15, ENSG00000261202, MAN1B1, CAAP1, AC092119.3, HERPUD2-AS1, TMEM167B, LARP7,
COPS4, FAM227B, MATR3, ZNF318, RPS4Y1, ZNF569, PLA2G4E-AS1, RASAL2-AS1, TOMM22, KBTBD6-DT, MEF2D, COPS7B, GRWD1, B3GLCT, TTLL7, PDSS2, ZNF232-AS1, PUM2, FLCN, DHX15, DBNDD2, SLC24A1, SLC35F2, RLIG1, CARHSP1-DT,
AHR, SNAI1, ATP13A1, HARS2, OSTF1, WRAP73, MAGT1, PSMD12, SPRTN, ENSG00000226314, TUBA4A, MAN2C1, LHFPL4, EXT1, ENSG00000229498, ENSG00000227543, ENSG00000273345, ELP5, NICOL1, KRABD3, NF2, SMARCAL1, EXO5, RABGGTB, C6orf89,
MEI1, CPB2-AS1, TMCO4, ADIPOR2, MAPRE2, TMEM221, ZNF526, ACTR3, HOMER2, LOC102724159, HPN, AC118553.1, LAP3, ZXDC, KLRG1, REXO4, MARCHF6, ACSF3, SLC36A1, RGS10, CLOCK, NISCH, GDF9, LMAN1L, SEMA4C,
ASCC3, ENSG00000225446, ZNF594, TTC23L, NTHL1, AC074050.2, CFAP57, LINC02093, KIFC1, OCIAD1, DLG2, TBL1X, PSMD7-DT, CCDC9, ASPH, FASTKD3, SNRPF-DT, NOL12, RPL10A, SLC12A6, TM7SF3, VTI1A, CEP135, DENND4C, RANBP10,
ALG5, MTRR, C21orf91, FAM86DP, SCAMP1-AS1, MIR4754, PIK3R4, CYB5R5, BAP1, RAD51B, COX7B, DUT, LINC02356, ENSG00000266929, AL627171.1, AL049597.2, MIR5696, CYLD, RXYLT1, HJURP, TLE3, AC007029.1, SP7, CYP39A1, ESRRA,
SMARCC2, FAM76B, AIP, AP004609.1, PSCA, HMGN1, PGAM5, PMS2P3, DCTN5, ATP2C1, SVBP, C16orf46, LENG8, BNIP3L, GNB2, UBQLN2, SOX6, AL162258.2, ATP6V1A, TIGD5, LINC01278, CBR3, DDIT4, AC007950.2, ZNF571,
ENSG00000279164, KIAA1958, ZC3H12A, TSHR, WAS, BIVM, UPF3A, PDS5B, PPAT, CD163L1, MIER2, LINC01132, DNAI1, RNF141, AC114488.3, POLM, AC022613.2, PTBP3, PPP1CC, YIF1B, ITPR1, PIGK, MACO1, CBFA2T2, SYPL1,
ZNF606, LLPH, TAP2, APLF, ERICH6, CNTRL, ENSG00000273217, RNF135, MANBAL, NUDT21, PCGF1, ACTMAP, SIRT1, SRSF5, CCDC106, DYNLRB1, ENSG00000220347, LUC7L3, RPL13, POT1, TCTA, SMUG1, RPS13, RNF38, ITGB1-DT,
SCAF4, EFL1, SNORD3J, NRDE2, ENSG00000271002, MSANTD2-AS1, C19orf53, GGA2, PTGER1, MRPS25, ASB15-AS1, RNVU1-4, KPNB1, COA3, GABBR2, TK2, DNAJA3, DAPK2, PABPC1, SMG5, LTA, TSNAX, AASDH, FOXK2, TBPL1,
TBC1D5, ACAD10, ENSG00000258728, RBM12B, ZNF264, RRP36, TOMM20, F11-AS1, PPP3CB-AS1, ARMCX5, COA1, SLC27A5, ZC3H7A, TMEM181, FBXL19, ENPP3, ENSG00000280186, ERCC6, SNORD118, NUP93-DT, RNA5SP242, GOLPH3L, ZNF814, ATP7B, TVP23C,
ANAPC2, AKIP1, ENSG00000249141, RNASEH2B, ZNF14, EBNA1BP2, DNAJB12, SLMAP, DZANK1, CSRP1-AS1, MYCBP2, CHMP2B, ADSS1, NDUFV1, CCDC87, ENSG00000260170, TPD52L2, ENSG00000266969, PGBD4, MARCHF10, RFFL, AC090826.2, ZFP91, YPEL3-DT, TRIM24,
IER5L, RIOK2, KAT14, MCM6, CEP57, TBC1D23, CEP170B, ASAH1, SCARB2, MIR7845, RMND5A, PAWRP1, AC091736.1, ZIK1, LPXN, NCAPD3, DGKD, MIR17HG, AL645608.8, TMEM51, DNAJC1, AP000944.1, CUL9, SEPTIN7-DT, UMAD1,
ENSG00000228288, MPST, CKMT2-AS1, BCL9L, KLHDC4, ENSG00000246560, ZNG1A, ZNF436, HSPB6, TRMT13, MMP24OS, RABEP2, PTTG1IP, DHRS4, DDHD2, PNN, ARPC4, AAK1, AL353771.1, GCHFR, ABCA5, MFGE8, STX8, SUPT7L, SNAPC2,
HOXB9, LGR6, PABIR2, ERGIC1, MIR548AL, RNU6-1, AL135905.1, KDM4C, TRMT10B, PCM1, ZNF24, AC048341.2, ANTKMT, MVK, ACYP1, YPEL3, KIAA1586, PRR14L, RNF44, MESD, RAB8A, TMEM147, HSPE1-MOB4, SPAG4, SEZ6L2,
HNRNPH3, DPH2, ZIM2-AS1, TRAF6, ENSG00000280129, ENSG00000230477, RGL1, TMEM70, ZC3H15, EOLA1, GATA2, TRAPPC12, SIRAL2, ASTN2, ERI2, PARP4, RUSC2, EIF1AY, UVSSA, PSMD14, SLC41A1, ENSG00000230400, ODAD3, COQ6, TOMM5,
PIDD1, PRKAB1, FBXW2, ENSG00000249572, METAP1, AL358933.1, HPS3, APOOL, SMARCAD1, TMEM14A, STRN, GPR37L1, TBXAS1, GTF2H4, SPNS1, ZNF875, HNRNPA0, IL17RB, CCDC169-SOHLH2, UTP11, AAR2, KDM6B, LTV1, MPC2, SEC16A,
LINC00652, ATXN2L, ENSG00000261029, GAREM2, ENSG00000255104, KANK2, MBIP, SEPTIN5, TSPAN17, GTPBP6, ENSG00000197912, ZNF528, ZBTB42, CHSY1, TXNL4A, UBE2E2, XKR9, EOLA1-DT, ERN1, ZNF780A, EEF2KMT, DDX31, ENSG00000283635, CHRAC1, GK,
RDH10, SETD5, ENSG00000279840, TSLIG2, TAF1, LONP1, ENSG00000279637, CAPN15, DCTD, Z93241.1, ZNF799, AC011468.5, HMG20A, DLEU2, SFXN2, KDM2B, ZWILCH, NOM1, YES1, SNORA17A, ENSG00000260657, LACTB2, CHM, SNX4, CENPV,
GNL2, TIMM23B, CNTD1, FAM8A1, TRIM25, TOMM40L, ETV3, DMAC2, GTF3C6, HMGB2, TFIP11, NPRL2, XPO1, NDUFC2, RGS19, ENSG00000236519, TBX6, ENSG00000263063, SMG1, CISD3, APTX, KCTD21, EEF1D, STMN3, PRAF2,
SKAP2, MAN2A2, CEP250, ENSG00000259788, SETDB1, DNAJC7, DIP2A, ENSG00000274086, BX323046.1, RMRP, RUMY2, ENSG00000269646, SRRM1, RABL3, KAT6B, SLC39A11, TSEN34, NAA10, PDZD2, TOM1L2, NR3C2, POLK, CTCFL, ENSG00000230731, ENSG00000271443,
AL158152.2, CDNF, NMRAL1, DST, RFC5, MTHFD2L, CCDC117, ZNF33B, UBOX5, ENSG00000225173, ACTG1, GGCX, SNORD26, ATF7IP, AC008897.2, CCDC102B, CLCN2, ENSG00000232022, GTF2H1, NPEPPSP1, MINPP1, GEMIN6, KMT2B, BLOC1S3, CCT4,
ENSG00000270673, ENSG00000240790, SRI, GTF3C2-AS2, RNVU1-7, TAF5, ENSG00000233806, HMGN2, KCTD10, GALC, AAMP, AC114956.1, BEND3, NAA38, ZBTB5, TENM4-AS1, PLEKHM1P1, ENSG00000268750, ERGIC2, GLI1, MAP3K12, ENSG00000256164, HYLS1, LINC02609, ENSG00000272663,
BOLA3-DT, ENSG00000004866, ENSG00000278050, PCGF2, DUSP1, MED28-DT, ARHGAP30, AC114803.1, SMC2, GPN2, AD000671.3, GPATCH2L, ZDHHC8, CPEB3, MARCHF4, ACADSB, AC023509.3, SUCO, PDSS1, TASOR, PEX6, EIF3D, YAE1-DT, ZFP28, PEX1,
APC2, HNRNPD, FTL, SEH1L, SVOP, ZSWIM3, LAMTOR2, CHROMR, PDIA3, TES, PPID, COPS6, FCF1, ENSG00000272994, SMIM26, AC010487.3, CSTPP1, FAM13A, GABPB1, CCDC186, PAPOLG, ZNF320, RPS12, SLC27A4, DOK4,
NUDT15, EIF4EBP1, STKLD1, NPTN, PTRH1, NUDT13, ENSG00000279901, CLPTM1L, CWF19L2, AC010504.1, RN7SL1, ATG4D, AC010336.1, ENSG00000277524, DBP, RRAS2, SLC71A1, SF3B3, ITGB1BP1, ESS2, EOGT, ARHGEF17, NFKBID, ENSG00000279362, ZBED8,
SLC2A4, SACK1G, ZC3H6, NFKBIL1, ADIPOR1, ENSG00000259943, METTL6, SLC49A4, ENSG00000255254, SLC27A1, LOC124901355, ZNF185, SELENOW, CAPZA2, TPTEP1, HCG27, ZNF345, MIR3613, GPER1, LOC124904795, RFC4, AC015849.2, MAP3K1, RETREG3, NABP1,
FHIP2B, RPP21, STIP1, KANSL1, RAD1, RALBP1, CARS1, CRTC2, ZNF33A, GLOD4, DNMT1, AC134682.1, ITGB4, MMP15, ARHGAP28, NEK8, AC068580.1, RWDD3-DT, CAPZA1, KIAA0040, LRCH4, SCAMP1, SSX2IP, REL-DT, WDR12,
ZNF696, RHEBL1, CCDC69, LINC02614, LONRF3, CTNNBL1, FLNC-AS1, ENSG00000225506, ARL5A, CWC27, TNFSF14, DENND2B, STARD10, AP001437.1, CDC37L1-DT, LYSET, DENND6A-DT, SIK2, EHMT1, E2F7, AP3S2, EMC1-AS1, NPAT, ZBTB45, TGIF2,
IFT70A, ENSG00000142539, RAB33B, PLEKHA8, MTERF1, ZNF350, ARHGEF1, LINC01287, MKS1, PHYKPL, AFG3L2, LYPLA2, ENSG00000258325, H2AC21, YWHAZ, CEBPZ, PTPN11, DNAH2, ODF2, ERC1, ERG28, GPATCH2, SETX, MRPS6, FAABTP,
CCDC88A, JTB, FOSL2, MYH9-DT, E2F3, GYS1, ZNF70, NOP9, ZNF222, NIT2, HECTD4, SPAG5, GMCL1, INTS12, HLTF, VEZF1, BTBD1, FITM2, ING2, ZNF841, HEATR3, DCTN6-DT, DYNC1LI1, ENSG00000278952, AC021016.3,
AL357140.2, TMEM131, STAG1, NPRL3, NSMCE4A, WDFY2, RAB29, ZNF496, GPI, GFM2, KDSR, ENSG00000251131, NDUFA5, FLVCR1-DT, FBXO34-AS1, NEURL2, RSPH1, CHCHD4, PARP1, FTO, RC3H2, UBE3B, AC051619.6, MYOM1, AC010654.1,
ATP6V1C1, CDCA7L, ZNF552, PSMB3, EDC3, CDH15, USP30, SIPA1, ZNF613, TTBK1, LIN52, CCM2, RBM27, SAR1B, IKZF2, MEF2C-AS1, FIZ1, EIF4E2, PEMT, PITRM1, SF3A2, BBS10, AC026458.2, OVCA2, BLMH,
PRH1, TBC1D22B, CCDC171, GTF2H2C, MAPK8, RAPGEF6, PREX1, ZNF438, CDKN2AIP, ENSG00000283142, RNA5SP21, EPHB1, RUVBL1-AS1, IFT52, SRP19, SNHG3, MCRIP1, WDR43, ENSG00000236869, ENSG00000254791, ACVR1, SMPD4BP, UNC93B1, LOC107986277, DENND11,
ENSG00000249540, RNU4-2, DENND1A, OXR1, B4GALT5, DCAF13, SNHG28, GDE1, MAP3K3, ANKRD37, E2F5, SNHG11, ARHGAP17, ZNF106, ENSG00000228201, FSIP1, ARAP1, AC087521.1, SETMAR, CDK11A, MRPL53, AC025442.1, TTC36-AS1, ENSG00000273184, AC022154.1,
CAPN7, AC110769.2, CFAP58, TEC, MEA1, ENSG00000280571, SETD6, INKA2-AS1, LRRC27, CBX3, ST8SIA6-AS1, BMS1P4, SLC35B3, KCNIP2-AS1, ZNF680, NADK, NHEJ1, C1orf74, P3H4, DTD2, SGMS2, CEP76, ZNF263, C17orf113, GLUD2,
SNORA57, LOH12CR2, CSTF2, NAXD, MHENCR, RRS1-DT, CEP72, ENSG00000278144, VAV1, ZNF786, USF1, LPCAT3, TMEM52, TFE3, ARHGEF19, MLF1, RCN1, RAB1B, AARSD1, ENSG00000256825, PKD2L2, AC009093.4, ENSG00000261420, SPATA17, WDFY1,
YEATS4, TUBE1, ACER3, ENTPD6, TMED2, ORC5, TMEM106C, IMP3, PPIEL, ZCCHC17, PSMB10, RC3H1, CASP3, ENSG00000226853, PDCD4, CAPN14, FBXO9, EZH1, AKAP3, CPEB1-AS1, PAIP1, POLR1HASP, MSL3P1, HSPBAP1, FBXO38,
ATL3, LRRC8A, RB1-DT, RARS1, AC017104.3, NOC2L, ENSG00000247324, DCP1A, RNF121, MAPK14, TRIB3, ENSG00000257155, ENSG00000259867, ZBTB25, C12orf60, BET1L, IFI30, KIF13B, CENPC, ENSG00000247735, ASIC4, TMEM138, DPM2, TRAF2, ENSG00000273299,
UBE2V1P4, HMCES, TAS1R1, ETS2, ENSG00000272692, COX6A1, PHIP, AP3B1, OTUD5, KIF21A, DLAT, MEX3C, SLC2A8, DHX32, RCOR2, NKIRAS2, TOP1MT, DIAPH1, TBCC, VSIG10, TFRC, CEP350, TUBA1C, ZNF84, IFNAR1,
ELOVL1, AL110292.1, PSPC1, ITGAE, MOSPD3, PABIR3, CCDC24, AC120024.1, ST3GAL2, PDIK1L, RAD54L, MYL5, GNPDA2, IFT56, ZNF687-AS1, RTN4IP1, PRDM10-DT, RNF31, FAM131A, ABCA8, POLR2B, TIMM44, CCDC92, APEH, AC064807.3,
ORC4, RAB2A, ITGA7, LRRC8D, ST3GAL3, SLC45A4, ST7-AS1, CSTF3, ENSG00000280225, PRDM2, ENSG00000225969, GTF2B, COP1, PRKD3, TRIM69, AL449266.1, ADGRB3, HEMK1, AL356019.1, TMEM187, ENSG00000254860, LINC01775, ENSG00000276302, NAT1, MIOS,
LLGL1, SDHD, RPS7, SUMO1, EIF2B5, PPIL6, XPC, DDB1, CD72, PRAME-AS, MRPS18A, LRRIQ1, SCML1, DEK, POLR2F, SNHG15, TMEM129, DUSP10, NRARP, ENSG00000263212, BCAP29, LOC101927609, ENSG00000259088, BICRAL, OXA1L-DT,
COX5B, HCG15, UBE2O, UBE2Z, PPP1R12A, GPATCH11, ERCC6L2, ENSG00000223473, CHMP4C, ENSG00000265342, PPRC1, BPNT1, EZR, ENSG00000267140, USP16, SNX15, CHRM1-AS1, SLC25A6, GFI1B, TMEM263-DT, TMED8, DFFB, PIP4K2C, HAUS5-DT, AC079336.1,
GNA11, CNOT8, ADPRS, FAM47E, TRIP10, NDUFB9, KIF4A, HIST1H3C, CNTROB, ATAT1, DLGAP1-AS6, RFX7, GGPS1, AC091271.1, IKBIP, NSMCE1, AC211476.2, ENSG00000226239, INTS4, AC016027.1, TMEM128, ZNF112, TFDP2, PPP2R1A, PEX5,
SMIM15, DPF1, RNU1-67P, H2AC6, ENSG00000272822, MAD2L1BP, SPAG8, ENSG00000255121, LOC124904917, MTERF4, STRN4, TSPAN12, RBM14-RBM4, TPRN, ENSG00000270177, SEPTIN11, PATL1-DT, MIR3667HG, ARMC10, NAP1L1, SPATA2L, MIER3, NTAQ1, ZNF835, MRPS16,
STIMATE, IGHV3-23, SETD2, TRIM27, PER3, ENSG00000275515, CEP20, SNORD1C, KLF16, AQR, ESD, ENSG00000272647, FOXA3, PHRF1, RPL32P27, GTF2IRD1P1, DCAF5, AKAP17A, BCAS3, NOMO2, EAF2, ABCA3, TOB1, C9orf163, SLC30A5,
DENND6A, PARP10, B3GALT4, LNCATV, ANP32A, DMWD, SHFL, GNAI3, ZNF76, LOC100507053, ENSG00000250222, AQP11, TRNT1, AFG1L, ARFRP1, ENSG00000250938, ALDH4A1, SPC24, CARF, USHBP1, ASB8, TBC1D15, ENSG00000267314, RPH3A, LINC00957,
ENSG00000279446, SMCR8, RHEB, PRIM2, WDR5B, EEF1AKMT2, HIPK2, PPFIA3, CHCHD3, PHF7, TRMT5, MAFA, UPP2, NUP85, IGFBP1, MRPS33, CARD9, HAGH, MIR548AW, VARS2, CRLS1, FAM86KP, CLUL1, DCUN1D5, SGF29,
NAALADL2, CSKMT, HSPE1, NUMA1, RNU7-27P, PLEK2, PPP1R2, AL451085.1, MTBP, HMOX2, SLC30A7, RAB30-DT, CYB5D1, MAPKAP1, FBXO28, TRAF7, CASKIN2, ZNF684, CCDC167, FAM187A, PDXP-DT, DNAH10, ZNF316, DEPP1, ENSG00000255508,
RBBP5, DPP8, UBE2D3, PTGES3L-AARSD1, F11R, PACS2, PYURF, LRRC23, NDUFA13, REX1BD, ENSG00000260537, VIM-AS1, PRKCZ-DT, NAV2, AZIN1, CDH23, DCAF4L2, ENSG00000261553, RNF167, BCL2L11, DESI1, EXOSC5, VAT1, RINL, RRP15,
CUX1, SLC35A2, NCKAP1, PHB2, IGHMBP2, SDHAF1, ADAMTS7P4, ENSG00000257052, LINC00620, UVRAG, ENSG00000272269, DNAAF4, AMFR, SMG1P3, KIF23-AS1, IPPK, SSR4P1, CDC123, FAM222B, SRP54, USP8, PHOSPHO2, TMEM161A, MTMR10, TUSC1,
PRKCZ, SYNGAP1, ZNF695, DNM1L, AC015802.4, ENSG00000245468, MINK1, PPM1F, OGFRL1, HLA-E, ISLR2, AC137590.2, GNE, ESF1, RGS5, OSCP1, S100A14, ENSG00000282995, ANXA11, CHMP1B, GNL3, AP5Z1, NME7, WASHC2C, ENSG00000258881,
KAZALD1-DT, KNSTRN, FOXRED2, GLT8D1, KRT8, FAHD2B, TAF9B, LINC03011, TMEM259, KRTAP5-AS1, LMBR1L, AC027307.1, HMBOX1, VIRMA, MAP2K5, FBXO25, ITGB1, AGK-DT, WARS2-AS1, ZNF638, SLC33A1, PCBP2, ENSG00000254427, PMF1-BGLAP, SLC44A1,
RBMX2, ENSG00000271855, NEAT1, DDX10, ZNF816, SRSF3, ARHGAP1, RBM19, FBXW8, ZNF503-AS2, CCDC88C-DT, THOC3, BMF, PICALM, CHPF, MTREX, UFL1, ACTR5, ZNF425, SSNA1, SYT12, C6orf136, KCNN2, ATM, ITPKC,
TCF7L1-IT1, P2RX6, XRCC4, TSC2, ENSG00000261439, ZBTB3, GSK3B-DT, PDPK1, AC090844.2, PLEKHA3, MRPL13, N4BP2L2, STK3, SLBP, MBD1, RHOA, ANAPC5, RPRD2, TEX19, DAND5, INPPL1, H1-10, ZNF691, EFCAB6-DT, NFKB1,
PREPL, ENSG00000258446, KLHL20, SNX30-DT, CLN8, GCK, TMEM127, MCAT, ENSG00000280671, SRFBP1, ALKBH5, SLC25A42, CD151, COASY, LINC02453, DPCD, FADS1, SDCBP2, ENSG00000254518, A1BG-AS1, PLK1, ABHD13, AP5B1, LDAH, KNL1,
ENSG00000261832, ZNF765, IGLVV-66, FGD4, STIMATE-MUSTN1, TPGS2, RFWD3, NPM3, BCL2L2-PABPN1, CCNC, AC004156.1, SMU1, ERGIC3, TAF7, VILL, CHD1, UBP1, ZNF436-AS1, ZC3H14, PSMG4, PPP2R5B, HDAC1, NTAN1, IQCK, UFSP1,
TMEM223, LOC105370103, CMTR2, CEP70, MEX3B, NOD1, WDSUB1, ARID4A, CUL2, TMBIM1, MED1, VPS18, C9orf40, ZNF146, NPC2, TRIM4, AL354813.1, ZNF329, UNC80, PCSK1, ENSG00000215237, AC079447.1, PSORS1C1, FAM110A, FAM149B1,
TACC2, ENSG00000239254, ZMYM3, ZEB1, ZNF746, ITPKB, MRPL27, THUMPD1, SRM, ENSG00000272888, ENSG00000182057, TANGO2, AJ003147.1, ENSG00000279865, GNPDA1, ENSG00000196826, CCDC82, UBE2M, ERICH1, GBA1, GLUD1P2, AC022098.4, UTP6, ENSG00000231584, ZBTB20,
EPC1, SRD5A3-AS1, H2AC11, VPS41, GPR17, SYNRG, GTF3C1, IDE, MEST, DNM1, SUSD3, CALB1, PRRG2, GDPGP1, ZSCAN31, ADPGK, FSCN1, WDR89, RCC1, B3GALT1-AS1, DSCR8, ENSG00000230310, MIR3180-5, AC017100.1, RAB2B,
MAK16, PJA2, GPRASP3, ZNF233, HDLBP, PREB, EPHB6, MRPL52, APIP, SRSF9, GPRC5A, RPS6KC1, E4F1, VPS53, SPRYD4, OSTM1, FBXO8, QPCTL, AC242426.2, ANKRD23, MIF4GD, LINC02709, ENSG00000261717, ENSG00000249673, RGL2,
THAP6, CARD19, PSMG2, PIGC, XPNPEP1, RSL24D1, LOC100652758, CCZ1P1, CNST, TDRD7, OSBP, PRMT7, AC011815.1, FOSL1, ENSG00000279799, ADSS2, IKZF4, DEMA1, ST20-MTHFS, ATP6AP2, ENSG00000268400, MED31, C1GALT1C1L, CRCP, RIMOC1,
PHAX, HOMER1, PSMA4, LOC124904613, RHOT1, NCSTN, RPL35A, POLR1H, FBXO42, ACTL6A, DYNC2LI1, WASHC4, ENSG00000141858, ENSG00000279491, LLPH-DT, MPG, DBR1, CASC11, CBX3P2, H2BC9, IER3IP1, MTHFR, ZNF839, PPM1B, BCL2L1,
PXK, Metazoa_SRP, SSR2, SLTM, AC008572.1, SPICP4, FRS2, RBM5, MRPL11, ACAD8, ARG2, UNC79, MRPS30-DT, DLG1, AVPI1, ZFAND3, ZNF37A, PRKAG2, CALM3, PACSIN2, PNPT1, SEMA3B, GFOD2, RIBC1, AC020765.2,
COQ9, PPM1K-DT, FPGT-TNNI3K, TTC7A, ZNF790, UCHL3, ABCC10, ENSG00000103472, PGM5P2, CTNNA1-AS1, SMARCD3, KIF3A, ENSG00000223745, RALB, MSH3, EWSR1, SRCAP-AS1, ENSG00000280187, AC016738.1, AL118558.3, NAA25, NPHP3-ACAD11, SLC15A4, ENSG00000230955, NCLN,
TRMT10A, ZNF587B, PFKM, AL645941.1, HADH, RANBP9, GNA13, UBL5, WDR54, PLAG1, ABHD16A, LONP2, APPL2, LOC124900339, SDHAF4, THAP3P1, TTLL1, AP2A1, RBBP9, MYO1D, KIFC2, ENSG00000259053, ENSG00000266933, PELI3, MORN2,
MAP3K4, RPL32, PNPLA8, HERC3, EIF4A2, PRRT1, TAF2, ENSG00000224086, ZNF529, GABARAP, BLTP3B-DT, TYK2, RELA, NXT1, PSMD14-DT, MAP2K5-DT, PMVK, METTL14, INTU, ENSG00000273025, ZNF628, XYLT2, TTK, ZBTB11-AS1, ENSG00000256407,
GAS2, EME2, USP5, AL034548.1, ENSG00000145391, UNC119B, ADPRM, ATAD3B, HPS5, PAPSS1, MAP3K21, MDH1, FOXO4, TNFSF9, ISG20L2, RNF2, ENSG00000272562, VCF1, SBF2-AS1, LINC00857, LEPROTL1, NOL3, ZNF490, LRRC37A3, ATP8B1-AS1,
AXIN2, ELP1, PRELID2, PPP2R2D, MED18, SEC61G, HSPA9, NAA15, RPA3, UQCRC2, UBE2L6, ZFP3-DT, EIF2B3, ENSG00000264538, IRF2, KIAA0753, DDX24, YIPF3, YWHAE, ASB13, RPL6, KLF7, SLC7A5P1, PPP2R5E, CPT2,
PTPN9, NUFIP1, ALOXE3, C19orf48P, PPP4R3B, DHX38, LRRC74B, GRSF1, AC010761.6, LINC00958, ZNF473-AS1, ERP29, TUBGCP2, MRPL20-AS1, TLK2, RCE1, NAIF1, AC080013.5, NUP93, PPP4R2, ASH2L, OTUB2, HNRNPA2B1, PGM1, ARHGAP19,
LCLAT1, ENSG00000268870, MYL12A, BICDL1, KCNK1, MED12L, TRUB2, OGA, ENSG00000233509, H3C12, NQO1, TSNAX-DISC1, GTF2E1, CLUH, ENSG00000256377, TWF2, FKBP2, SARS2, TSACC, ENSG00000167774, ENSG00000257433, GUSB, FBXL12, DEXI, BBS4,
EIF3J, AC007881.3, NCF4, FAM156A, TADA2B, ANKRD54, CCDC7, CLTA, TNKS2-DT, EIF2A, TSFM, MNS1, ENSG00000224897, TRIM13, GLCCI1, TMBIM6, SCARB1, NUP205, ATAD2, HINT2, AC074286.1, Y_RNA, FNTB, EXD1, IGLV1-47,
ZDHHC16, CCDC3, FASTKD2, DNAAF11, RPL18A, LYSMD2, ENSG00000228393, TIMM9, RBM42, PRIMPOL, PCNX3, MRPL17, MLST8, RIOK3, GLIS2, HDHD2, PPP1R15A, HOXB2, LMTK3, GNRHR2, QNG1, CTH, ENSG00000269921, HIPK3, CHCHD6,
MORF4L1, RANBP3, RPL17, NDUFAF6, ZNF579, SLC35A4, TRIM16, TBC1D20, TEX22, STAM-DT, OFD1, ENSG00000259054, PER2, RPL32P3, HECA, MED21, WDCP, AC078802.1, ID2, ENSG00000196605, HNRNPU, RABGAP1L, AKR7A2, SNU13, HSPA4,
AC011466.1, LTBP4, PRDX3, ABCB10, CHIT1, AC092431.1, TPST1, ENSG00000273049, NDUFS4, PPIA, VMAC, CSNK1G1, ADAMTSL5, SPSB3, CAT, CT45A1, ENSG00000272459, RAB5IF, COX7C, POLR2H, ZNF525, LINC01844, TOPORS, NABP2, CDKL3,
AL512604.3, LINC00853, BCL10, AGBL3, UQCC1, RITA1, SMAD2, AC020910.5, TM9SF3, NUS1, MZT2A, AL691432.2, ENSG00000226864, CAPN2, CLDND2, ENSG00000231533, CCNO-DT, SWI5, FAAP100, BRD7, PARP3, ENSG00000260018, SAP30-DT, ENSG00000279613, FANCD2,
MOV10, POLD1, AC011374.1, MRPL20, CUTC, PIK3R3, FNTA, TRAM2, PGBD2, SNORD15A, MITF, IDH1-AS1, TFIP11-DT, KIAA1671, MON1A, TTC17, CYTH2, AC074032.1, SOX12, DNAJC30, ABHD14A, PTDSS2, FBRS, SLC35E1, IFITM2,
ICE1, POLR3G, MGAT1, ZSCAN16, RWDD4, SLC5A3, PPP1R21, SLC25A3, AP1S1, RFX1, JSRP1, COQ7-DT, STAP2, PASK, PLXNC1, THAP12, VPS51, PANK1, MRPL32, ENSG00000105889, CTDSP2, MIR4664, UBAC2, LIMA1, PCBP1,
POM121, APAF1, LMTK2, TRAPPC2B, MOB1A, RBBP8, G2E3, ZSCAN5A, TANGO6, DEF8, MTMR2, GALE, LCMT2, EXOSC6, ZSWIM1, H4C2, TIMMDC1, DHPS, SCN9A, ZNF506, C16orf95-DT, PRAME, WAC, RABGGTA, ENSG00000105793,
GALNS, HDIP1, ENSG00000271119, MIA3, NBPF12, MTND5P11, PRKDC, DNAAF3, TRIM21, THAP1, ENSG00000250061, CHKA, MVD, MED27, PSEN2, RPS5, MRTO4, FOXN2, PIN4, RAD51D, SHC1, PFAS, CRNKL1, SLC4A2, AMPD2,
BRD8, C12orf43, NOSIP, MFAP3, H2AC13, TAF1A, ZNF774, ZNF430, ALG6, KLHDC10, LMNA, AC139493.2, WTAP, TEP1, MAP1LC3B, C10orf143, RUFY1, FUBP3, BCL7B, TP53BP2, USP3-AS1, DEPDC5, VPS52, TMEM234, ACBD3,
AC137834.2, ARRDC1-AS1, OGFOD1, MIR4258, HEXA-AS1, BMERB1, EIF3G, TSKU, NMUR1, HNRNPUL2-BSCL2, HERC6, PSENEN, LRRK2, SC5D, ANKRD13C-DT, STX10, AKTIP, SWT1, RLIM, ING3, ZNF577, SLC10A3, TWF2-DT, ECHDC2, ZNF300P1,
ETV2, DSCAML1, PSMB5, POLR2M, SSH1, RWDD1, ENSG00000188280, ENSG00000267001, SAE1, DUSP16, MED10, NEDD8, TECR, BBLN, AL137802.2, BNIP1, PPM1G, CBFB, ZNF334, CDPF1, MRPL50, DGCR2, PARP16, AC137630.3, ZNF865,
FNIP1, HELB, CATSPERD, C1orf159, ENSG00000267321, LCA5, MICAL1, ILF3, KMT2E, ENSG00000228144, DNAJC19, ATG7, CHMP5, STK25, KLHL8, COA6-AS1, CRYBB2P1, YARS1, NFYC, TNPO2, PPP2R3B, NAT14, ST7L, ZNF175, LHPP
